Organism: Dictyostelium discoideum
Source: Gene Ontology annotations
Aspect: biological process
Evidence codes: IBA biological aspect of ancestor; IEA electronic annotation

Genes annotated directly (3):
- ctu2 (cytosolic thiouridylase subunit 2): involved in, IEA
- DDB_G0283737 (hypothetical protein): involved in, IBA; IEA
- ctu1 (ATP-binding domain-containing protein 3): involved in, IEA

GO term: protein urmylation
Covalent attachment of the ubiquitin-like protein URM1 to another protein.
Identifier: GO:0032447
Parent terms: is a protein modification by small protein conjugation
